Organism: Mus musculus
Source: Alliance of Genome Resources disease annotations
Evidence codes: IEA electronic annotation

Associated genes (45):
- Akt2 (Akt serine/threonine kinase 2): implicated via orthology, IEA based on AKT2 (Hsa)
- Amh (anti-Mullerian hormone): implicated via orthology, IEA based on AMH (Hsa)
- Bmp7 (bone morphogenetic protein 7): marker via orthology, IEA based on BMP7 (Hsa)
- Cabin1 (calcineurin binding protein 1): implicated via orthology, IEA based on CABIN1 (Hsa)
- Camk2n1 (calcium/calmodulin-dependent protein kinase II inhibitor 1): implicated via orthology, IEA based on CAMK2N1 (Hsa)
- Casp6 (caspase 6): implicated via orthology, IEA based on CASP6 (Hsa)
- Cav1 (caveolin 1, caveolae protein): marker via orthology, IEA based on CAV1 (Hsa)
- Ccnd1 (cyclin D1): implicated via orthology, IEA based on CCND1 (Hsa)
- Ccne1 (cyclin E1): marker via orthology, IEA based on Ccne1 (Rno)
- Ccng1 (cyclin G1): implicated via orthology, IEA based on CCNG1 (Hsa)
- Ccr5 (C-C motif chemokine receptor 5): marker via orthology, IEA based on CCR5 (Hsa)
- Dusp1 (dual specificity phosphatase 1): marker via orthology, IEA based on DUSP1 (Hsa)
- Edn1 (endothelin 1): marker via orthology, IEA based on EDN1 (Hsa)
- Hdac3 (histone deacetylase 3): marker via orthology, IEA based on HDAC3 (Hsa)
- Hras (Hras proto-oncogene, GTPase): implicated via orthology, IEA based on Ras85D (Dme)
- Il13 (interleukin 13): marker via orthology, IEA based on IL13 (Hsa)
- Kiss1 (KiSS-1 metastasis-suppressor): marker via orthology, IEA based on KISS1 (Hsa)
- Klk13 (kallikrein related-peptidase 13): marker via orthology, IEA based on KLK13 (Hsa)
- Kras (Kras proto-oncogene, GTPase): implicated via orthology, IEA based on Ras85D (Dme)
- L1cam (L1 cell adhesion molecule): marker via orthology, IEA based on L1CAM (Hsa) | implicated via orthology, IEA based on L1CAM (Hsa)
- Letmd1 (LETM1 domain containing 1): marker via orthology, IEA based on LETMD1 (Hsa)
- Map2k1 (mitogen-activated protein kinase kinase 1): marker via orthology, IEA based on MAP2K1 (Hsa)
- Map2k6 (mitogen-activated protein kinase kinase 6): implicated via orthology, IEA based on MAP2K6 (Hsa)
- Mir23b (microRNA 23b): implicated via orthology, IEA based on MIR23B (Hsa)
- Mmp13 (matrix metallopeptidase 13): marker via orthology, IEA based on MMP13 (Hsa) | implicated via orthology, IEA based on MMP13 (Hsa)
- mt-Cytb (cytochrome b, mitochondrial): implicated via orthology, IEA based on MT-CYB (Hsa)
- Mtus1 (mitochondrial tumor suppressor 1): marker via orthology, IEA based on MTUS1 (Hsa)
- Ncoa4 (nuclear receptor coactivator 4): marker via orthology, IEA based on NCOA4 (Hsa)
- Nme2 (NME/NM23 nucleoside diphosphate kinase 2): marker via orthology, IEA based on NME2 (Hsa)
- Nras (Nras proto-oncogene, GTPase): implicated via orthology, IEA based on Ras85D (Dme)
- Pak1 (p21 (RAC1) activated kinase 1): marker via orthology, IEA based on PAK1 (Hsa)
- Prkca (protein kinase C, alpha): marker via orthology, IEA based on PRKCA (Hsa)
- Prkci (protein kinase C, iota): marker via orthology, IEA based on PRKCI (Hsa) | implicated via orthology, IEA based on aPKC (Dme)
- Prkcz (protein kinase C, zeta): implicated via orthology, IEA based on aPKC (Dme)
- Ptk2 (PTK2 protein tyrosine kinase 2): marker via orthology, IEA based on PTK2 (Hsa)
- Rhoa (ras homolog family member A): marker via orthology, IEA based on RHOA (Hsa)
- Rhoc (ras homolog family member C): marker via orthology, IEA based on RHOC (Hsa)
- Six1 (sine oculis-related homeobox 1): marker via orthology, IEA based on SIX1 (Hsa)
- Smad2 (SMAD family member 2): marker via orthology, IEA based on SMAD2 (Hsa)
- Socs1 (suppressor of cytokine signaling 1): implicated via orthology, IEA based on SOCS1 (Hsa)
- Socs2 (suppressor of cytokine signaling 2): implicated via orthology, IEA based on SOCS2 (Hsa)
- Stk11 (serine/threonine kinase 11): implicated via orthology, IEA based on STK11 (Hsa)
- Tff1 (trefoil factor 1): marker via orthology, IEA based on TFF1 (Hsa)
- Timp4 (tissue inhibitor of metalloproteinase 4): marker via orthology, IEA based on TIMP4 (Hsa)
- Vegfd (vascular endothelial growth factor D): marker via orthology, IEA based on VEGFD (Hsa)

Further genes annotated to more specific terms (12):
Arid1a, Map2k4, Ccnd3, Ncam1, Wt1, Trp53, Pramel13, Pten, Bsg, Arhgef10l, Ehf, Cyp24a1

Disease: ovarian carcinoma
An ovarian cancer that has material basis in epithelial tissue and is located in the ovary.
Identifier: DOID:4001
Parent terms: is a malignant ovarian surface epithelial-stromal neoplasm; is a carcinoma
Child terms with annotated genes: ovarian serous carcinoma (7); ovarian clear cell carcinoma (1); ovary adenocarcinoma (5)
